# UDP catabolic process

Organism: Caenorhabditis elegans
Source: Gene Ontology annotations
Aspect: biological process
Evidence codes: IBA biological aspect of ancestor; IGI genetic interaction; IMP mutant phenotype

The chemical reactions and pathways resulting in the breakdown of UDP, uridine (5'-)diphosphate.

Genes annotated directly (4):
- uda-1 (Nucleoside-diphosphatase uda-1): involved in, IBA
- apy-1 (Apyrase apy-1): involved in, IGI with SGD:S000000768 PMID:18216284; IMP PMID:18216284
- mig-23 (Nucleoside-diphosphatase mig-23): involved in, IGI with SGD:S000000768, SGD:S000000807 PMID:14688791; IMP PMID:14688791; IBA
- ntp-1 (Nucleoside-triphosphatase ntp-1): involved in, IBA

Identifier: GO:0006256
Synonyms: UDP breakdown; UDP catabolism; UDP degradation
Parent terms: is a pyrimidine ribonucleoside diphosphate catabolic process; is a pyrimidine ribonucleotide catabolic process; is a UDP metabolic process
